Organism: Saccharomyces cerevisiae S288C
Source: Gene Ontology annotations
Aspect: molecular function
Evidence codes: IEA electronic annotation

Genes annotated directly (3):
- DNF1 (aminophospholipid-translocating P4-type ATPase DNF1): enables, IEA
- DNF2 (aminophospholipid-translocating P4-type ATPase DNF2): enables, IEA
- DNF3 (aminophospholipid-translocating P4-type ATPase DNF3): enables, IEA

GO term: phosphatidylcholine floppase activity
Catalysis of the movement of phosphatidylcholine from the cytosolic to the exoplasmic leaflet of a membrane, using energy from the hydrolysis of ATP.
Identifier: GO:0090554
Synonyms: phosphatidylcholine floppase activity (cytosolic to exoplasmic leaflet)
Parent terms: is a phosphatidylcholine intramembrane carrier activity; is a floppase activity
